Organism: Danio rerio
Source: FishEnrichr library GO Biological Process GeneRIF
Set type: genes linked to the term through PubMed papers that mention both

Genes (9):
- egf (epidermal growth factor)
- egfra (epidermal growth factor receptor a (erythroblastic leukemia viral (v-erb-b) oncogene homolog, avian))
- igf1 (insulin like growth factor 1)
- inhbaa (inhibin subunit beta Aa)
- inhbab (inhibin subunit beta Ab)
- inhbb (inhibin subunit beta B)
- kitlga (kit ligand a)
- mef2cb (myocyte enhancer factor 2cb)
- scube1 (signal peptide, CUB domain, EGF-like 1)

Gene list: regulation of epidermal growth factor receptor signaling pathway (GO:0042058)
